Gene list: abnormality of the intervertebral disk
Species: Homo sapiens
Database: Harmonizome dataset GWASdb SNP-Phenotype Associations
Description: An abnormality of the intervertebral disk. (Human Phenotype Ontology, HP_0005108)
Link: http://jjwanglab.org/gwasdb/gwasdb2/gwasdb2/go_trait/HP:0005108
Set type: phenotype
Association: gene-phenotype associations by manual GWAS curation
Measurement: genetic association by data aggregation from genome-wide association and other genetic association studies

Genes (14):
PRKN LOC100294145 CSMD1 GPC6 PFKP RAB40C STOX1 PIGQ MYH14 ARL8B EYS AMPH DIRC3 HIVEP3
